GO term: protein tyrosine phosphatase activity
Species: Candida parapsilosis CDC317
Database: Gene Ontology annotations
Description: Catalysis of the reaction: protein tyrosine phosphate + H2O = protein tyrosine + phosphate.
Identifier: GO:0004725
Parent terms: is a phosphoprotein phosphatase activity
Child terms with annotated genes: non-membrane spanning protein tyrosine phosphatase activity (1); MAP kinase tyrosine phosphatase activity (1)
Aspect: molecular function
Evidence codes: IEA electronic annotation

Genes annotated directly (1):
- MIH1 (putative tyrosine protein phosphatase): enables, IEA

Further genes annotated to more specific terms (2):
- LTP1 (tyrosine protein phosphatase)
- PTP2 (tyrosine protein phosphatase)
